Organism: Homo sapiens
Source: Enrichr library Rummagene signatures
Set type: gene sets mined from supplementary tables of open-access papers
Resource: https://rummagene.com/

Labelled up (21):
ALDOC, ANXA2P2, TLR7, JAG1, EEA1, LIX1L, ADAM8, AREG, LSR, MMP14, CAVIN1, HSPB1, ANXA2, SDC4, LAMC2, NECTIN1, GSTO1, LAMB3, GRTP1, LAMC1, NUCB2

Gene list: PMC8168470-Table 5.Xlsx-Casp-1 GSDMD Up-GSE120280-spleenTC-1
Study: PMC8168470, GSE120280
